# JUN (Jun proto-oncogene, AP-1 transcription factor subunit) (part 3 of 5)

Organism: Homo sapiens
Source: TFLink, small- and large-scale evidence

Targets, continued:
IRF1, IRF2, IRF2BP1, IRF2BP2, IRF2BPL, IRF3, IRF4, IRF5, IRF6, IRF7, IRF8, IRF9, IRGM, IRGQ, IRS1, IRS2, IRX2, IRX2-DT, IRX3, IRX4, IRX5, ISCA1, ISCA2, ISCU, ISG15,
ISG20, ISG20L2, ISL1, ISL2, ISLR, ISLR2, ISM1, ISM2, ISOC1, ISOC2, IST1, ISY1, ISYNA1, ITCH, ITFG1, ITFG2, ITGA1, ITGA10, ITGA11, ITGA2, ITGA2B, ITGA3, ITGA4, ITGA5, ITGA6,
ITGA7, ITGA8, ITGA9, ITGAE, ITGAL, ITGAM, ITGAV, ITGAX, ITGB1, ITGB1BP1, ITGB1BP2, ITGB2, ITGB3, ITGB3BP, ITGB4, ITGB5, ITGB6, ITGB7, ITGB8, ITGBL1, ITIH1, ITIH3, ITIH4, ITIH5, ITK,
ITLN1, ITLN2, ITM2A, ITM2B, ITM2C, ITPA, ITPK1, ITPKA, ITPKB, ITPKC, ITPR1, ITPR2, ITPR3, ITPRID1, ITPRID2, ITPRIP, ITPRIPL1, ITPRIPL2, ITSN1, ITSN2, IVD, IVL, IVNS1ABP, IWS1, IYD,
IZUMO1, IZUMO1R, IZUMO2, IZUMO4, JADE1, JADE2, JADE3, JAG1, JAG2, JAGN1, JAK1, JAK2, JAK3, JAKMIP1, JAKMIP2, JAKMIP3, JAM2, JAM3, JAML, JARID2, JAZF1, JCAD, JCHAIN, JDP2, JHY,
JKAMP, JMJD1C, JMJD4, JMJD6, JMJD7, JMJD8, JMY, JOSD1, JOSD2, JPH1, JPH2, JPH3, JPH4, JPT1, JPT2, JRK, JRKL, JSRP1, JTB, JUN, JUNB, JUND, JUP, KALRN, KANK1,
KANK2, KANK3, KANK4, KANSL1, KANSL1L, KANSL2, KANSL3, KANTR, KARS1, KASH5, KAT14, KAT2A, KAT2B, KAT5, KAT6A, KAT6B, KAT7, KAT8, KATNA1, KATNAL1, KATNAL2, KATNB1, KATNBL1, KATNIP, KAZALD1,
KAZN, KBTBD11, KBTBD12, KBTBD2, KBTBD3, KBTBD4, KBTBD6, KBTBD7, KBTBD8, KCMF1, KCNA2, KCNA6, KCNA7, KCNAB1, KCNAB2, KCNAB3, KCNB1, KCNB2, KCNC1, KCNC3, KCNC4, KCND1, KCND2, KCNE1, KCNE3,
KCNE5, KCNF1, KCNG1, KCNG3, KCNG4, KCNH1, KCNH2, KCNH3, KCNH4, KCNH5, KCNH6, KCNH8, KCNIP1, KCNIP2, KCNIP3, KCNIP4, KCNJ1, KCNJ10, KCNJ11, KCNJ12, KCNJ15, KCNJ16, KCNJ2, KCNJ3, KCNJ4,
KCNJ5, KCNJ5-AS1, KCNJ6, KCNK1, KCNK10, KCNK12, KCNK15, KCNK2, KCNK3, KCNK4, KCNK5, KCNK6, KCNK7, KCNK9, KCNMA1, KCNMB1, KCNMB2, KCNMB3, KCNMB4, KCNN1, KCNN2, KCNN3, KCNN4, KCNQ1, KCNQ2,
KCNQ3, KCNQ4, KCNQ5, KCNRG, KCNS1, KCNS3, KCNT1, KCNT2, KCNV1, KCP, KCTD1, KCTD10, KCTD11, KCTD12, KCTD13, KCTD14, KCTD15, KCTD16, KCTD17, KCTD18, KCTD19, KCTD2, KCTD20, KCTD21, KCTD3,
KCTD4, KCTD5, KCTD6, KCTD7, KCTD8, KCTD9, KDELR1, KDELR2, KDELR3, KDF1, KDM1A, KDM1B, KDM2A, KDM2B, KDM3A, KDM3B, KDM4A, KDM4B, KDM4C, KDM4D, KDM5A, KDM5B, KDM5C, KDM5D, KDM6A,
KDM6B, KDM7A, KDM8, KDR, KDSR, KEAP1, KEL, KERA, KGD4, KHDC1, KHDC1L, KHDC4, KHDRBS1, KHDRBS2, KHDRBS3, KHK, KHNYN, KHSRP, KIAA0040, KIAA0232, KIAA0319, KIAA0319L, KIAA0513, KIAA0586, KIAA0753,
KIAA0825, KIAA0930, KIAA1143, KIAA1191, KIAA1217, KIAA1328, KIAA1549, KIAA1586, KIAA1614, KIAA1671, KIAA1755, KIAA1958, KIAA2012, KIAA2013, KICS2, KIDINS220, KIF11, KIF12, KIF13A, KIF13B, KIF14, KIF15, KIF16B, KIF17, KIF18A,
KIF18B, KIF19, KIF1A, KIF1B, KIF1C, KIF20A, KIF20B, KIF21A, KIF21B, KIF22, KIF23, KIF24, KIF25, KIF26A, KIF26B, KIF27, KIF2A, KIF2C, KIF3A, KIF3B, KIF3C, KIF4A, KIF4B, KIF5A, KIF5B,
KIF5C, KIF6, KIF7, KIF9, KIFAP3, KIFBP, KIFC1, KIFC2, KIFC3, KIN, KIRREL1, KIRREL2, KIRREL3, KISS1, KISS1R, KIT, KITLG, KIZ, KLB, KLC1, KLC2, KLC3, KLC4, KLF1, KLF10,
KLF11, KLF13, KLF15, KLF16, KLF17, KLF2, KLF3, KLF4, KLF5, KLF6, KLF7, KLF8, KLHDC1, KLHDC10, KLHDC2, KLHDC3, KLHDC4, KLHDC7A, KLHDC8A, KLHDC8B, KLHDC9, KLHL10, KLHL11, KLHL12, KLHL13,
KLHL17, KLHL18, KLHL2, KLHL20, KLHL21, KLHL22, KLHL23, KLHL24, KLHL25, KLHL26, KLHL27, KLHL28, KLHL29, KLHL3, KLHL32, KLHL33, KLHL35, KLHL36, KLHL38, KLHL4, KLHL40, KLHL41, KLHL42, KLHL5, KLHL6,
KLHL7, KLHL8, KLHL9, KLK1, KLK10, KLK11, KLK13, KLK15, KLK2, KLK3, KLK5, KLK6, KLK8, KLKB1, KLLN, KLRC1, KLRC2, KLRC4-KLRK1, KLRD1, KLRF2, KLRG1, KLRG2, KLRK1, KMO, KMT2A,
KMT2B, KMT2C, KMT2D, KMT2E, KMT5A, KMT5B, KMT5C, KNCN, KNDC1, KNL1, KNOP1, KNSTRN, KNTC1, KPNA1, KPNA2, KPNA3, KPNA4, KPNA5, KPNA6, KPNA7, KPNB1, KPTN, KRABD2, KRABD3, KRABD4,
KRABD5, KRAS, KRCC1, KREMEN1, KREMEN2, KRI1, KRIT1, KRR1, KRT10, KRT10-AS1, KRT13, KRT14, KRT15, KRT16, KRT17, KRT18, KRT19, KRT23, KRT25, KRT28, KRT3, KRT33B, KRT34, KRT35, KRT36,
KRT38, KRT4, KRT5, KRT6A, KRT6B, KRT6C, KRT7, KRT75, KRT79, KRT8, KRT80, KRT86, KRTAP1-5, KRTAP10-2, KRTAP10-4, KRTAP10-5, KRTAP10-6, KRTAP12-2, KRTAP19-1, KRTAP19-3, KRTAP19-5, KRTAP2-1, KRTAP2-3, KRTAP2-4, KRTAP20-4,
KRTAP21-3, KRTAP22-1, KRTAP27-1, KRTAP3-1, KRTAP4-11, KRTAP4-16, KRTAP4-2, KRTAP4-3, KRTAP4-5, KRTAP4-6, KRTAP4-7, KRTAP4-8, KRTAP4-9, KRTAP5-10, KRTAP5-5, KRTAP5-8, KRTAP9-8, KRTCAP2, KRTCAP3, KRTDAP, KSR1, KSR2, KTI12, KTN1, KXD1,
KY, KYAT1, KYAT3, KYNU, L1CAM, L1TD1, L2HGDH, L3HYPDH, L3MBTL1, L3MBTL2, L3MBTL3, L3MBTL4, LACC1, LACTB, LACTB2, LACTBL1, LAD1, LAG3, LAGE3, LAIR1, LAMA1, LAMA2, LAMA3, LAMA4, LAMA5,
LAMB1, LAMB2, LAMB3, LAMB4, LAMC1, LAMC2, LAMC3, LAMP1, LAMP2, LAMP3, LAMP5, LAMTOR1, LAMTOR2, LAMTOR3, LAMTOR4, LAMTOR5, LANCL1, LANCL2, LAP3, LAPTM4A, LAPTM4B, LAPTM5, LARGE1, LARGE2, LARP1,
LARP1B, LARP4, LARP4B, LARP6, LARP7, LARS1, LARS2, LAS1L, LASP1, LAT, LAT2, LATS1, LATS2, LAX1, LAYN, LBH, LBHD1, LBP, LBR, LBX1, LBX2, LCA5, LCA5L, LCAT, LCE1B,
LCE1C, LCE1E, LCE2D, LCE3A, LCE3D, LCE3E, LCE4A, LCK, LCLAT1, LCMT1, LCMT2, LCN10, LCN12, LCN15, LCN2, LCN6, LCN8, LCN9, LCNL1, LCOR, LCORL, LCP1, LCP2, LCT, LCTL,
LDAF1, LDAH, LDB1, LDB2, LDB3, LDHA, LDHAL6A, LDHB, LDHC, LDHD, LDLR, LDLRAD1, LDLRAD2, LDLRAD3, LDLRAD4, LDLRAP1, LDOC1, LEAP2, LEF1, LEFTY1, LEFTY2, LEKR1, LEMD1, LEMD2, LEMD3,
LENEP, LENG1, LENG8, LEO1, LEPR, LEPROT, LEPROTL1, LETM1, LETM2, LETMD1, LFNG, LGALS1, LGALS12, LGALS13, LGALS2, LGALS3, LGALS3BP, LGALS4, LGALS8, LGALS9, LGALS9B, LGALS9C, LGALSL, LGI1, LGI2,
LGI4, LGMN, LGR4, LGR5, LGR6, LGSN, LHB, LHFPL1, LHFPL2, LHFPL4, LHFPL5, LHFPL6, LHPP, LHX1, LHX2, LHX3, LHX4, LHX5, LHX6, LHX8, LHX9, LIAS, LIAT1, LIF, LIFR,
LIG1, LIG3, LIG4, LILRA1, LILRA2, LILRA4, LILRA5, LILRB3, LILRB4, LILRB5, LIMA1, LIMCH1, LIMD1, LIMD2, LIME1, LIMK1, LIMK2, LIMS1, LIMS2, LIN28A, LIN28B, LIN37, LIN52, LIN54, LIN7B,
LIN7C, LIN9, LINC02693, LINC02694, LINC02881, LINC02898, LINC02914, LINC02961, LINC03040, LINC03041, LINGO1, LINS1, LIPA, LIPC, LIPE, LIPG, LIPH, LIPJ, LIPM, LIPT1, LIPT2, LITAF, LITAFD, LIX1, LIX1L,
LKAAEAR1, LLGL1, LLGL2, LLPH, LMAN1, LMAN1L, LMAN2, LMAN2L, LMBR1, LMBR1L, LMBRD1, LMBRD2, LMCD1, LMF1, LMF2, LMLN, LMNA, LMNB1, LMNB2, LMNTD1, LMNTD2, LMO1, LMO2, LMO3, LMO4,
LMO7, LMO7DN, LMOD1, LMTK1, LMTK2, LMTK3, LMX1A, LMX1B, LNP1, LNPEP, LNPK, LNX1, LNX2, LOC100505841, LOC102723971, LOC102724159, LOC102724560, LOC102724594, LOC112694756, LOC114841037, LOC400499, LOC402624, LOC440313, LOC441493, LOC645967,
LOC730098, LONP1, LONP2, LONRF1, LONRF2, LONRF3, LORICRIN, LOX, LOXHD1, LOXL1, LOXL2, LOXL3, LOXL4, LPAR1, LPAR2, LPAR3, LPAR5, LPAR6, LPCAT1, LPCAT2, LPCAT3, LPCAT4, LPGAT1, LPIN1, LPIN2,
LPIN3, LPL, LPP, LPXN, LRAT, LRATD1, LRATD2, LRBA, LRCH1, LRCH3, LRCH4, LRCOL1, LRFN1, LRFN2, LRFN3, LRFN4, LRFN5, LRG1, LRGUK, LRIF1, LRIG1, LRIG2, LRIG3, LRMDA, LRP1,
LRP10, LRP11, LRP12, LRP1B, LRP2, LRP2BP, LRP3, LRP4, LRP5, LRP5L, LRP6, LRP8, LRPAP1, LRPPRC, LRR1, LRRC1, LRRC10B, LRRC14, LRRC15, LRRC2, LRRC20, LRRC23, LRRC24, LRRC25, LRRC27,
LRRC28, LRRC32, LRRC34, LRRC36, LRRC37A3, LRRC37B, LRRC3B, LRRC3C, LRRC4, LRRC40, LRRC41, LRRC42, LRRC43, LRRC45, LRRC46, LRRC47, LRRC49, LRRC4C, LRRC52, LRRC56, LRRC57, LRRC58, LRRC59, LRRC61, LRRC63,
LRRC7, LRRC70, LRRC71, LRRC72, LRRC73, LRRC74B, LRRC75A, LRRC75B, LRRC8A, LRRC8B, LRRC8C, LRRC8D, LRRC8E, LRRC9, LRRCC1, LRRD1, LRRFIP1, LRRFIP2, LRRIQ1, LRRIQ3, LRRK1, LRRK2, LRRN1, LRRN2, LRRN3,
LRRN4, LRRN4CL, LRRTM1, LRRTM2, LRRTM3, LRSAM1, LRTM1, LRTM2, LRTOMT, LRWD1, LSAMP, LSG1, LSM1, LSM10, LSM11, LSM12, LSM14A, LSM14B, LSM2, LSM3, LSM4, LSM5, LSM6, LSM7, LSM8,
LSMEM1, LSMEM2, LSP1, LSR, LSS, LST1, LTA4H, LTAP1, LTB4R, LTB4R2, LTBP1, LTBP2, LTBP3, LTBP4, LTBR, LTC4S, LTF, LTK, LTN1, LTO1, LTV1, LUC7L, LUC7L2, LUC7L3, LURAP1,
LURAP1L, LUZP1, LUZP2, LXN, LY6D, LY6E, LY6G5B, LY6G5C, LY6G6C, LY6G6D, LY6G6E, LY6K, LY6L, LY75, LY86, LY9, LY96, LYAR, LYG2, LYL1, LYN, LYNX1, LYPD1, LYPD3, LYPD5,
LYPD6, LYPD6B, LYPLA1, LYPLA2, LYPLAL1, LYRM1, LYRM2, LYRM4, LYRM7, LYRM9, LYSET, LYSMD1, LYSMD2, LYSMD3, LYSMD4, LYST, LYVE1, LYZL2, LYZL6, LZIC, LZTFL1, LZTR1, LZTS2, LZTS3, M1AP,
M6PR, MAB21L2, MAB21L3, MAB21L4, MACC1, MACF1, MACIR, MACO1, MACROD1, MACROD2, MACROH2A1, MACROH2A2, MAD1L1, MAD2L1, MAD2L1BP, MAD2L2, MADCAM1, MADD, MAEA, MAEL, MAF, MAF1, MAFA, MAFB, MAFF,
MAFG, MAFK, MAG, MAGEA12, MAGEB1, MAGEB2, MAGED1, MAGED2, MAGEE1, MAGEF1, MAGEH1, MAGI1, MAGI2, MAGI3, MAGIX, MAGOH, MAGOHB, MAGT1, MAIP1, MAJIN, MAK, MAK16, MAL, MAL2, MALL,
MALRD1, MALSU1, MALT1, MAMDC4, MAML1, MAML2, MAML3, MAMLD1, MAMSTR, MAN1A1, MAN1A2, MAN1B1, MAN1C1, MAN2A1, MAN2A2, MAN2B1, MAN2B2, MAN2C1, MANBA, MANBAL, MANEA, MANEAL, MANF, MANSC1, MANSC4,
MAOA, MAP10, MAP1A, MAP1B, MAP1LC3A, MAP1LC3B, MAP1LC3B2, MAP1S, MAP2, MAP2K1, MAP2K2, MAP2K3, MAP2K4, MAP2K5, MAP2K6, MAP2K7, MAP3K1, MAP3K10, MAP3K11, MAP3K12, MAP3K13, MAP3K14, MAP3K15, MAP3K2, MAP3K20,
MAP3K21, MAP3K3, MAP3K4, MAP3K5, MAP3K6, MAP3K7, MAP3K7CL, MAP3K8, MAP3K9, MAP4, MAP4K1, MAP4K2, MAP4K3, MAP4K4, MAP4K5, MAP6, MAP6D1, MAP7, MAP7D1, MAP7D2, MAP7D3, MAP9, MAPDA, MAPK1, MAPK10,
MAPK11, MAPK12, MAPK13, MAPK14, MAPK15, MAPK1IP1L, MAPK3, MAPK4, MAPK6, MAPK7, MAPK8, MAPK8IP1, MAPK8IP2, MAPK8IP3, MAPK9, MAPKAP1, MAPKAPK2, MAPKAPK3, MAPKAPK5, MAPKBP1, MAPRE1, MAPRE2, MAPRE3, MAPT, MARCHF1,
MARCHF10, MARCHF2, MARCHF3, MARCHF4, MARCHF5, MARCHF6, MARCHF7, MARCHF8, MARCHF9, MARCKS, MARCO, MARCOL, MARF1, MARK1, MARK2, MARK3, MARK4, MARS1, MARS2, MARVELD1, MARVELD2, MARVELD3, MASP1, MASP2, MAST1,
MAST2, MAST3, MAST4, MASTL, MAT1A, MAT2A, MAT2B, MATCAP1, MATCAP2, MATK, MATN1, MATN2, MATN3, MATN4, MATR3, MAU2, MAVS, MAX, MAZ, MB, MB21D2, MBD1, MBD2, MBD3, MBD3L1,
MBD4, MBD5, MBD6, MBIP, MBLAC1, MBLAC2, MBNL1, MBNL2, MBNL3, MBOAT1, MBOAT2, MBOAT7, MBP, MBTD1, MBTPS1, MBTPS2, MC1R, MC2R, MC3R, MC4R, MC5R, MCAM, MCAT, MCC, MCCC1,
MCCC2, MCCD1, MCEE, MCF2L, MCF2L2, MCFD2, MCIDAS, MCL1, MCM10, MCM2, MCM3, MCM3AP, MCM4, MCM5, MCM6, MCM7, MCM8, MCM9, MCMBP, MCMDC2, MCOLN1, MCOLN2, MCOLN3, MCPH1, MCRIP1,
MCRIP2, MCRS1, MCTP1, MCTP2, MCTS1, MCU, MCUB, MCUR1, MDC1, MDFI, MDFIC, MDGA1, MDH1, MDH1B, MDH2, MDK, MDM2, MDM4, MDN1, MDP1, MDS2, ME1, ME2, ME3, MEA1,
MEAF6, MEAK7, MECOM, MECP2, MECR, MED1, MED10, MED11, MED12, MED12L, MED13, MED13L, MED14, MED15, MED16, MED17, MED18, MED19, MED20, MED21, MED22, MED23, MED24, MED25, MED26,
MED27, MED28, MED29, MED30, MED31, MED4, MED6, MED7, MED8, MED9, MEDAG, MEF2A, MEF2B, MEF2C, MEF2D, MEFV, MEGF11, MEGF6, MEGF8, MEGF9, MEI1, MEIG1, MEIKIN, MEIOB, MEIOC,
MEIS1, MEIS2, MEIS3, MELK, MELTF, MEMO1, MEN1, MEOX1, MEP1B, MEPCE, MEPE, MERTK, MESD, MESP1, MESP2, MEST, MET, METAP1, METAP1D, METAP2, METRN, METRNL, METTL1, METTL13, METTL14,
METTL15, METTL16, METTL17, METTL18, METTL21A, METTL22, METTL23, METTL24, METTL25, METTL25B, METTL26, METTL27, METTL2A, METTL2B, METTL3, METTL4, METTL5, METTL6, METTL8, METTL9, MEX3A, MEX3B, MEX3C, MEX3D, MFAP1,
MFAP2, MFAP3, MFAP3L, MFAP4, MFF, MFGE8, MFHAS1, MFN1, MFN2, MFNG, MFRP, MFSD1, MFSD11, MFSD12, MFSD2A, MFSD2B, MFSD6, MFSD6L, MFSD8, MGA, MGAM, MGAM2, MGARP, MGAT1, MGAT2,
MGAT4A, MGAT4B, MGAT5, MGAT5B, MGLL, MGME1, MGMT, MGP, MGRN1, MGST1, MGST2, MGST3, MIA2, MIA3, MIB1, MIB2, MICAL1, MICAL2, MICAL3, MICALL1, MICALL2, MICB, MICOS10, MICOS10-NBL1, MICOS13,
MICU1, MICU2, MICU3, MID1, MID1IP1, MID2, MIDEAS, MIDN, MIEF1, MIEF2, MIEN1, MIER1, MIER2, MIER3, MIF, MIF4GD, MIGA1, MIGA2, MIIP, MILR1, MIMS1, MIMS2, MINAR1, MINAR2, MINDY1,
MINDY2, MINDY3, MINDY4, MINK1, MINPP1, MIOS, MIOX, MIPEP, MIPOL1, MIR1915HG, MIR9-1HG, MIS12, MIS18A, MIS18BP1, MISFA, MISO1, MISP, MISP3, MITD1, MITF, MIX23, MIXL1, MKI67, MKKS, MKLN1,
MKNK1, MKNK2, MKRN1, MKRN2, MKRN2OS, MKRN3, MKS1, MKX, MLANA, MLEC, MLF1, MLF2, MLH1, MLH3, MLIP, MLKL, MLLT1, MLLT10, MLLT11, MLLT3, MLLT6, MLNR, MLPH, MLST8, MLX,
MLXIP, MLXIPL, MLYCD, MMAA, MMAB, MMACHC, MMADHC, MMD, MME, MMEL1, MMP1, MMP10, MMP11, MMP12, MMP13, MMP14, MMP15, MMP16, MMP17, MMP19, MMP2, MMP20, MMP23B, MMP24, MMP24OS,
MMP25, MMP28, MMP3, MMP7, MMP8, MMP9, MMRN1, MMRN2, MMS19, MMS22L, MMUT, MN1, MNAT1, MND1, MNMIP1, MNS1, MNT, MNX1, MOAP1, MOB1A, MOB1B, MOB3A, MOB3B, MOB3C, MOB4,
MOCOS, MOCS1, MOCS2, MOCS3, MOGAT1, MOGAT3, MOGS, MOK, MON1A, MON1B, MON2, MORC1, MORC2, MORC3, MORC4, MORF4L1, MORF4L2, MORN1, MORN2, MORN3, MORN4, MORN5, MOSMO, MOSPD1, MOSPD2,
MOSPD3, MOV10, MOV10L1, MOXD1, MPC1, MPC2, MPDU1, MPDZ, MPG, MPHOSPH10, MPHOSPH6, MPHOSPH8, MPHOSPH9, MPI, MPIG6B, MPLKIP, MPND, MPO, MPP1, MPP2, MPP3, MPP4, MPP7, MPPE1, MPRIP,
MPST, MPV17, MPV17L, MPV17L2, MPZ, MPZL1, MPZL2, MPZL3, MR1, MRAP2, MRAS, MRC2, MRE11, MREG, MRFAP1, MRFAP1L1, MRGBP, MRGPRD, MRGPRF, MRGPRX3, MRI1, MRM1, MRM2, MRM3, MRNIP,
MRO, MROH1, MROH2A, MROH2B, MROH5, MROH6, MROH7, MROH8, MROH9, MRPL1, MRPL10, MRPL11, MRPL12, MRPL13, MRPL14, MRPL15, MRPL16, MRPL17, MRPL18, MRPL19, MRPL2, MRPL20, MRPL21, MRPL22, MRPL23,
MRPL24, MRPL27, MRPL28, MRPL3, MRPL30, MRPL32, MRPL33, MRPL34, MRPL35, MRPL36, MRPL37, MRPL38, MRPL39, MRPL4, MRPL40, MRPL41, MRPL42, MRPL43, MRPL44, MRPL45, MRPL46, MRPL47, MRPL48, MRPL49, MRPL50,
MRPL51, MRPL52, MRPL53, MRPL54, MRPL55, MRPL57, MRPL58, MRPL9, MRPS10, MRPS11, MRPS12, MRPS14, MRPS15, MRPS16, MRPS17, MRPS18A, MRPS18B, MRPS18C, MRPS2, MRPS21, MRPS22, MRPS23, MRPS24, MRPS25, MRPS26,
MRPS27, MRPS28, MRPS30, MRPS31, MRPS33, MRPS34, MRPS35, MRPS5, MRPS6, MRPS7, MRPS9, MRRF, MRS2, MRTFA, MRTFB, MRTO4, MS4A14, MS4A15, MS4A3, MS4A5, MS4A6A, MS4A6E, MS4A7, MS4A8, MSANTD1,
MSANTD2, MSANTD3, MSANTD4, MSC, MSGN1, MSH2, MSH3, MSH4, MSH5, MSH6, MSI1, MSI2, MSL1, MSL2, MSL3, MSLN, MSLNL, MSMO1, MSMP, MSN, MSR1, MSRA, MSRB1, MSRB2, MSRB3,
MST1, MST1R, MSTO1, MSX1, MSX2, MT-ATP6, MT-ATP8, MT-CO1, MT-CO2, MT-CO3, MT-CYB, MT-ND1, MT-ND2, MT-ND3, MT-ND4, MT-ND4L, MT-ND5, MT-ND6, MT1A, MT1E, MT1F, MT1G, MT1M, MT1X, MT2A,
MT3, MTA1, MTA2, MTA3, MTAP, MTARC1, MTARC2, MTBP, MTCH1, MTCH2, MTCL1, MTCL2, MTCL3, MTCP1, MTDH, MTERF1, MTERF2, MTERF3, MTERF4, MTF1, MTF2, MTFMT, MTFP1, MTFR1, MTFR1L,
MTFR2, MTG1, MTG2, MTHFD1, MTHFD1L, MTHFD2, MTHFD2L, MTHFR, MTHFS, MTHFSD, MTIF2, MTIF3, MTLN, MTM1, MTMR1, MTMR10, MTMR11, MTMR12, MTMR14, MTMR2, MTMR3, MTMR4, MTMR6, MTMR7, MTMR8,
MTMR9, MTNAP1, MTNR1A, MTO1, MTOR, MTPAP, MTPN, MTR, MTRES1, MTREX, MTRF1, MTRF1L, MTRFR, MTRNR2L3, MTRNR2L8, MTRR, MTSS1, MTSS2, MTTP, MTURN, MTUS1, MTUS2, MTX1, MTX2, MTX3,
MUC1, MUC12, MUC2, MUC20, MUC22, MUC3A, MUC4, MUC5B, MUC6, MUCL1, MUL1, MUS81, MUTYH, MVB12A, MVB12B, MVD, MVK, MVP, MX1, MX2, MXD1, MXD3, MXD4, MXI1, MXRA7,
MXRA8, MYADM, MYADML2, MYB, MYBBP1A, MYBL1, MYBL2, MYBPC1, MYBPC2, MYBPH, MYBPHL, MYC, MYCBP, MYCBP2, MYCBPAP, MYCL, MYCN, MYCT1, MYD88, MYDGF, MYEF2, MYEOV, MYF5, MYG1, MYH10,
MYH11, MYH13, MYH14, MYH2, MYH3, MYH4, MYH7B, MYH9, MYL10, MYL11, MYL12A, MYL12B, MYL2, MYL3, MYL4, MYL5, MYL6, MYL6B, MYL7, MYL9, MYLIP, MYLK, MYLK3, MYNN, MYO10,
MYO15A, MYO15B, MYO16, MYO18A, MYO18B, MYO19, MYO1A, MYO1B, MYO1C, MYO1D, MYO1E, MYO1F, MYO1G, MYO1H, MYO3A, MYO3B, MYO5A, MYO5B, MYO5C, MYO6, MYO7A, MYO7B, MYO9A, MYO9B, MYOCD,
MYOCOS, MYOF, MYOG, MYOM1, MYOM2, MYOM3, MYORG, MYOT, MYOZ1, MYOZ2, MYOZ3, MYPN, MYPOP, MYRF, MYRFL, MYRIP, MYSM1, MYT1, MYT1L, MYZAP, MZB1, MZF1, MZT1, MZT2A, MZT2B,
N4BP1, N4BP2, N4BP2L1, N4BP2L2, N4BP3, NAA10, NAA11, NAA15, NAA16, NAA20, NAA25, NAA30, NAA35, NAA38, NAA40, NAA50, NAA60, NAA80, NAAA, NAALAD2, NAALADL2, NAB1, NAB2, NABP1, NABP2,
NACA, NACA2, NACAD, NACC1, NACC2, NADK, NADK2, NADSYN1, NAE1, NAF1, NAGA, NAGK, NAGLU, NAGPA, NAGS, NAIF1, NALCN, NALF1, NALF2, NAMPT, NANOG, NANOS1, NANOS2, NANOS3, NANP,
NANS, NAP1L1, NAP1L2, NAP1L3, NAP1L4, NAPA, NAPB, NAPEPLD, NAPG, NAPRT, NAPSA, NARF, NARS1, NARS2, NASP, NAT1, NAT10, NAT14, NAT16, NAT8, NAT9, NATD1, NAV1, NAV2, NAV3,
NAXD, NAXE, NBAS, NBDY, NBEA, NBEAL1, NBEAL2, NBL1, NBN, NBPF1, NBPF11, NBPF12, NBPF14, NBPF15, NBPF19, NBPF26, NBPF3, NBPF9, NBR1, NCALD, NCAM1, NCAM2, NCAPD2, NCAPD3, NCAPG,
NCAPG2, NCAPH, NCAPH2, NCBP1, NCBP2, NCBP2AS2, NCBP2L, NCBP3, NCDN, NCEH1, NCF2, NCF4, NCK1, NCK2, NCKAP1, NCKAP1L, NCKAP5L, NCKIPSD, NCLN, NCMAP, NCOA1, NCOA2, NCOA3, NCOA4, NCOA5,
NCOA6, NCOA7, NCOR1, NCOR2, NCR1, NCR2, NCR3, NCR3LG1, NCS1, NCSTN, NDC1, NDC80, NDE1, NDEL1, NDFIP1, NDFIP2, NDNF, NDOR1, NDP, NDRG1, NDRG2, NDRG3, NDRG4, NDST1, NDST2,
NDST3, NDUFA1, NDUFA10, NDUFA11, NDUFA12, NDUFA13, NDUFA2, NDUFA3, NDUFA5, NDUFA6, NDUFA7, NDUFA8, NDUFA9, NDUFAB1, NDUFAF1, NDUFAF2, NDUFAF3, NDUFAF4, NDUFAF5, NDUFAF6, NDUFAF7, NDUFAF8, NDUFB1, NDUFB10, NDUFB11,
NDUFB2, NDUFB3, NDUFB4, NDUFB5, NDUFB6, NDUFB7, NDUFB8, NDUFB9, NDUFC1, NDUFC2, NDUFC2-KCTD14, NDUFS1, NDUFS2, NDUFS3, NDUFS4, NDUFS5, NDUFS6, NDUFS7, NDUFS8, NDUFV1, NDUFV2, NDUFV3, NEB, NEBL, NECAB1,
NECAB2, NECAB3, NECAP1, NECAP2, NECTIN1, NECTIN2, NECTIN3, NECTIN4, NEDD1, NEDD4, NEDD4L, NEDD8, NEDD8-MDP1, NEDD9, NEFL, NEFM, NEGR1, NEIL1, NEIL2, NEIL3, NEK1, NEK10, NEK11, NEK2, NEK3,
NEK4, NEK5, NEK6, NEK7, NEK8, NEK9, NELFA, NELFB, NELFCD, NELFE, NELL1, NELL2, NEMF, NEMP1, NEMP2, NENF, NEO1, NES, NET1, NETO1, NETO2, NEU1, NEU3, NEURL1, NEURL1B,
NEURL2, NEURL3, NEURL4, NEUROD1, NEUROD2, NEUROD4, NEUROD6, NEUROG1, NEXMIF, NEXN, NF1, NF2, NFAM1, NFASC, NFAT5, NFATC1, NFATC2, NFATC2IP, NFATC3, NFATC4, NFE2, NFE2L1, NFE2L2, NFE2L3, NFIA,
NFIB, NFIC, NFIL3, NFIX, NFKB1, NFKB2, NFKBIA, NFKBIB, NFKBID, NFKBIE, NFKBIL1, NFKBIZ, NFRKB, NFS1, NFU1, NFX1, NFXL1, NFYA, NFYB, NFYC, NGDN, NGEF, NGF, NGFR, NGLY1,
NGRN, NHEJ1, NHERF1, NHERF2, NHERF4, NHLH2, NHLRC1, NHLRC2, NHLRC3, NHLRC4, NHP2, NHS, NHSL1, NHSL2, NHSL3, NIBAN1, NIBAN2, NIBAN3, NICN1, NICOL1, NID1, NID2, NIF3L1, NIFK, NIM1K,
NIN, NINJ1, NINJ2, NINL, NIP7, NIPA1, NIPA2, NIPAL1, NIPAL2, NIPAL3, NIPBL, NIPSNAP1, NIPSNAP2, NIPSNAP3A, NIPSNAP3B, NISCH, NIT1, NIT2, NKAIN1, NKAIN2, NKAIN3, NKAIN4, NKAP, NKAPD1, NKAPL,
NKD1, NKD2, NKG7, NKIRAS1, NKIRAS2, NKPD1, NKRF, NKTR, NKX2-1, NKX2-2, NKX2-5, NKX2-6, NKX3-1, NKX3-2, NKX6-1, NKX6-2, NKX6-3, NLE1, NLGN1, NLGN2, NLGN4Y, NLK, NLN, NLRC3, NLRC4,
NLRC5, NLRP1, NLRP10, NLRP11, NLRP12, NLRP14, NLRP2, NLRP3, NLRP7, NLRX1, NMB, NMD3, NME1, NME2, NME3, NME4, NME5, NME6, NME7, NME8, NME9, NMI, NMNAT1, NMNAT2, NMNAT3,
NMRAL1, NMRK1, NMRK2, NMT1, NMT2, NMU, NMUR1, NMUR2, NNAT, NNMT, NNT, NOA1, NOAZFP, NOB1, NOC2L, NOC3L, NOC4L, NOCT, NOD1, NOD2, NODAL, NOG, NOL10, NOL11, NOL12,
NOL3, NOL4, NOL4L, NOL6, NOL7, NOL8, NOL9, NOLC1, NOM1, NOMO1, NOMO2, NOMO3, NONO, NOP10, NOP14, NOP16, NOP2, NOP53, NOP56, NOP58, NOP9, NOPCHAP1, NOS1, NOS1AP, NOS2,
NOS3, NOSIP, NOSTRIN, NOTCH1, NOTCH2, NOTCH2NLA, NOTCH3, NOTCH4, NOTO, NOTUM, NOVA1, NOVA2, NOX3, NOX4, NOX5, NOXA1, NOXO1, NPAP1, NPAS1, NPAS2, NPAS3, NPAT, NPB, NPC1, NPC1L1,
NPC2, NPDC1, NPEPL1, NPEPPS, NPFF, NPFFR2, NPHP1, NPHP3, NPHP4, NPHS1, NPIPB2, NPIPB8, NPL, NPLOC4, NPM1, NPM2, NPM3, NPNT, NPPA, NPPB, NPPC, NPR1, NPR2, NPR3, NPRL2,
NPRL3, NPTN, NPTX1, NPTX2, NPTXR, NPW, NPY, NPY1R, NQO1, NQO2, NR0B1, NR0B2, NR1D1, NR1D2, NR1H2, NR1H3, NR1H4, NR1I2, NR1I3, NR2C1, NR2C2, NR2C2AP, NR2E1, NR2E3, NR2F1,
NR2F2, NR2F6, NR3C1, NR3C2, NR4A1, NR4A2, NR4A3, NR5A2, NR6A1, NRAP, NRARP, NRAS, NRBF2, NRBP1, NRBP2, NRCAM, NRDC, NRDE2, NREP, NRF1, NRG1, NRG2, NRG3, NRG4, NRGN,
NRIP1, NRIP2, NRIP3, NRK, NRL, NRM, NRN1, NRN1L, NRP1, NRP2, NRROS, NRSN2, NRTN, NRXN1, NRXN2, NRXN3, NSA2, NSD1, NSD2, NSD3, NSDHL, NSFL1C, NSG1, NSG2, NSL1,
NSMAF, NSMCE1, NSMCE2, NSMCE3, NSMCE4A, NSMF, NSRP1, NSUN2, NSUN3, NSUN4, NSUN5, NSUN6, NSUN7, NT5C, NT5C1A, NT5C2, NT5C3A, NT5C3B, NT5DC1, NT5DC2, NT5DC3, NT5DC4, NT5E, NT5M, NTAN1,
NTAQ1, NTF3, NTF4, NTHL1, NTM, NTMT1, NTMT2, NTN3, NTN4, NTNG1, NTNG2, NTPCR, NTRK1, NTRK2, NTRK3, NTS, NTSR1, NTSR2, NUAK1, NUAK2, NUB1, NUBP1, NUBP2, NUBPL, NUCB1,
NUCB2, NUCKS1, NUCLEOLIN, NUDC, NUDCD1, NUDCD2, NUDCD3, NUDT1, NUDT11, NUDT12, NUDT13, NUDT14, NUDT15, NUDT16, NUDT16L1, NUDT17, NUDT18, NUDT19, NUDT2, NUDT21, NUDT22, NUDT3, NUDT4, NUDT4B, NUDT5,
NUDT6, NUDT7, NUDT8, NUDT9, NUF2, NUFIP1, NUFIP2, NUMA1, NUMB, NUMBL, NUP107, NUP133, NUP153, NUP155, NUP160, NUP188, NUP205, NUP210, NUP210L, NUP214, NUP35, NUP37, NUP42, NUP43, NUP50,
NUP54, NUP58, NUP62, NUP62CL, NUP85, NUP88, NUP93, NUP98, NUPR1, NUS1, NUSAP1, NUTF2, NUTM1, NVL, NWD1, NWD2, NXF1, NXF5, NXN, NXNL1, NXNL2, NXPE1, NXPE2, NXPE3, NXPH1,
NXPH2, NXPH3, NXPH4, NXT1, NXT2, NYAP1, NYAP2, NYNRIN, OAF, OARD1, OAS1, OAS2, OAS3, OASL, OAT, OAZ1, OAZ2, OAZ3, OBI1, OBSCN, OBSCN-AS1, OBSL1, OCC1, OCEL1, OCIAD1,
OCIAD2, OCLN, OCM, OCRL, ODAD1, ODAD2, ODAD3, ODAD4, ODAPH, ODC1, ODF1, ODF2, ODF2L, ODF4, ODR4, OFCC1, OFD1, OGA, OGDH, OGDHL, OGFOD1, OGFOD2, OGFOD3, OGFR, OGFRL1,
OGG1, OGN, OGT, OIP5, OLA1, OLAH, OLFM1, OLFM2, OLFM3, OLFML2A, OLFML2B, OLFML3, OLIG1, OLIG2, OLIG3, OLR1, OMA1, OMG, ONECUT1, ONECUT2, ONECUT3, OOSP1, OOSP3, OPA1, OPA3,
OPHN1, OPLAH, OPN1SW, OPN3, OPN4, OPN5, OPRL1, OPRM1, OPTN, OR10H1, OR10H2, OR10H3, OR10H5, OR10S1, OR11H6, OR13J1, OR1E1, OR1L1, OR1M1, OR2AJ1, OR2AT4, OR2B11, OR2F2, OR2I1, OR2M3,
OR2M5, OR2T8, OR2Z1, OR3A1, OR4A16, OR4K17, OR4K5, OR4N2, OR4X2, OR51B5, OR51D1, OR51F2, OR51J1, OR51L1, OR51M1, OR51S1, OR52H1, OR52K1, OR52K2, OR52M1, OR5A2, OR5B12, OR5B17, OR5B3, OR6A2,
OR6C70, OR6J1, OR6Q1, OR7A10, OR7A17, OR7C2, OR7D2, OR7G1, OR7G3, OR8B12, OR8B8, OR8D1, OR8G5, OR8J3, OR9G1, ORAI1, ORAI2, ORAI3, ORC1, ORC2, ORC3, ORC4, ORC5, ORC6, ORM1,
ORMDL1, ORMDL2, ORMDL3, OS9, OSBP, OSBP2, OSBPL10, OSBPL11, OSBPL1A, OSBPL2, OSBPL3, OSBPL5, OSBPL6, OSBPL7, OSBPL8, OSBPL9, OSCAR, OSCP1, OSER1, OSGEP, OSGEPL1, OSGIN1, OSGIN2, OSM, OSMR,
OSR1, OSR2, OST4, OSTC, OSTF1, OSTM1, OTC, OTOA, OTOF, OTOG, OTOGL, OTOP2, OTOS, OTP, OTUB1, OTUB2, OTUD1, OTUD3, OTUD4, OTUD5, OTUD6B, OTUD7A, OTUD7B, OTULIN, OTULINL,
OTX1, OTX2, OVCA2, OVGP1, OVOL1, OVOL2, OXA1L, OXCT1, OXER1, OXLD1, OXNAD1, OXR1, OXSM, OXSR1, OXT, OXTR, P2RX1, P2RX2, P2RX3, P2RX4, P2RX5, P2RX6, P2RX7, P2RY1, P2RY11,
P2RY2, P2RY6, P2RY8, P3H1, P3H2, P3H3, P3H4, P4HA1, P4HA2, P4HA3, P4HB, P4HTM, PA2G4, PAAF1, PAAT, PABIR1, PABIR2, PABIR3, PABPC1, PABPC1L, PABPC4, PABPC4L, PABPN1, PACC1, PACRG,
PACRGL, PACS1, PACS2, PACSIN1, PACSIN2, PACSIN3, PADI1, PADI2, PADI4, PADI6, PAEP, PAF1, PAFAH1B1, PAFAH1B2, PAFAH1B3, PAFAH2, PAG1, PAGE5, PAGR1, PAH, PAICS, PAIP1, PAIP2, PAIP2B, PAK1,
PAK1IP1, PAK2, PAK3, PAK4, PAK6, PALB2, PALD1, PALLD, PALM, PALM2AKAP2, PALM3, PALMD, PALS1, PALS2, PAM, PAM16, PAMR1, PAN2, PAN3, PANK1, PANK2, PANK3, PANK4, PANO1, PANX1,
PANX2, PAOX, PAPLN, PAPOLA, PAPOLB, PAPOLG, PAPPA, PAPSS1, PAPSS2, PAQR3, PAQR4, PAQR5, PAQR6, PAQR7, PAQR8, PAQR9, PARD3, PARD3B, PARD6A, PARD6B, PARD6G, PARG, PARK7, PARL, PARM1,
PARN, PARP1, PARP10, PARP11, PARP12, PARP14, PARP15, PARP16, PARP2, PARP3, PARP4, PARP6, PARP8, PARP9, PARPBP, PARS2, PARVA, PARVB, PARVG, PASK, PATJ, PATL1, PATL2, PATZ1, PAWR,
PAX2, PAX5, PAX6, PAX7, PAX8, PAX9, PAXBP1, PAXIP1, PAXX, PBDC1, PBK, PBLD, PBRM1, PBX1, PBX2, PBX3, PBX4, PBXIP1, PC, PCBD1, PCBD2, PCBP1, PCBP2, PCBP3, PCBP4,
PCCA, PCCB, PCDH1, PCDH10, PCDH12, PCDH15, PCDH17, PCDH18, PCDH19, PCDH20, PCDH7, PCDH8, PCDH9, PCDHA10, PCDHA12, PCDHA13, PCDHA5, PCDHA6, PCDHA8, PCDHAC1, PCDHAC2, PCDHB10, PCDHB11, PCDHB13, PCDHB14,
PCDHB15, PCDHB16, PCDHB2, PCDHB3, PCDHB5, PCDHB8, PCDHGA1, PCDHGA10, PCDHGA11, PCDHGA12, PCDHGA2, PCDHGA5, PCDHGA7, PCDHGA8, PCDHGB1, PCDHGB2, PCDHGB3, PCDHGB5, PCDHGB6, PCDHGB7, PCDHGC3, PCDHGC4, PCDHGC5, PCED1A, PCED1B,
PCF11, PCGF1, PCGF2, PCGF3, PCGF5, PCGF6, PCID2, PCIF1, PCK1, PCK2, PCLAF, PCLO, PCM1, PCMT1, PCMTD1, PCMTD2, PCNA, PCNP, PCNT, PCNX1, PCNX2, PCNX3, PCNX4, PCOLCE, PCOLCE2,
PCP2, PCP4, PCP4L1, PCSK1, PCSK1N, PCSK2, PCSK4, PCSK5, PCSK6, PCSK7, PCSK9, PCTP, PCYOX1, PCYOX1L, PCYT1A, PCYT1B, PCYT2, PDAP1, PDCD1, PDCD10, PDCD11, PDCD1LG2, PDCD2, PDCD2L, PDCD4,
PDCD5, PDCD6, PDCD6IP, PDCD7, PDCL, PDCL3, PDE10A, PDE11A, PDE12, PDE1A, PDE1B, PDE1C, PDE2A, PDE3A, PDE3B, PDE4A, PDE4B, PDE4C, PDE4D, PDE4DIP, PDE5A, PDE6A, PDE6B, PDE6D, PDE6G,
PDE7A, PDE7B, PDE8A, PDE8B, PDE9A, PDF, PDGFA, PDGFB, PDGFC, PDGFD, PDGFRA, PDGFRB, PDGFRL, PDHA1, PDHB, PDHX, PDIA2, PDIA3, PDIA4, PDIA5, PDIA6, PDIK1L, PDK1, PDK2, PDK3,
PDK4, PDLIM1, PDLIM2, PDLIM3, PDLIM4, PDLIM5, PDLIM7, PDP1, PDP2, PDPK1, PDPN, PDPR, PDRG1, PDS5A, PDS5B, PDSS1, PDSS2, PDX1, PDXDC1, PDXK, PDXP, PDYN, PDZD11, PDZD2, PDZD4,
PDZD7, PDZD8, PDZD9, PDZK1, PDZK1IP1, PDZRN3, PDZRN4, PEA15, PEAK1, PEAK3, PEAR1, PEBP1, PEBP4, PECAM1, PECR, PEDS1, PEDS1-UBE2V1, PEF1, PEG10, PELI1, PELI2, PELI3, PELO, PELP1, PEMT,
PENK, PEPD, PER1, PER2, PER3, PERM1, PERP, PES1, PET100, PET117, PEX1, PEX10, PEX11A, PEX11B, PEX11G, PEX12, PEX13, PEX14, PEX16, PEX19, PEX2, PEX26, PEX3, PEX39, PEX5,
PEX5L, PEX6, PEX7, PFAS, PFDN1, PFDN2, PFDN4, PFDN5, PFDN6, PFKFB1, PFKFB2, PFKFB3, PFKFB4, PFKL, PFKM, PFKP, PFN1, PFN2, PFN4, PGA3, PGA5, PGAM1, PGAM2, PGAM5, PGAP1
